Set: PAPSS1
Organism: Homo sapiens
Source: Harmonizome dataset MSigDB Cancer Gene Co-expression Modules
Set type: co-expressed gene
Association: gene-gene associations by co-expression of genes across collections of microarray samples
Measurement: gene expression by microarray or RNA-seq
3'-phosphoadenosine 5'-phosphosulfate synthase 1. Three-prime-phosphoadenosine 5-prime-phosphosulfate (PAPS) is the sulfate donor cosubstrate for all sulfotransferase (SULT) enzymes (Xu et al., 2000 [PubMed 10679223]). SULTs catalyze the sulfate conjugation of many endogenous and exogenous compounds, including drugs and other xenobiotics. In humans, PAPS is synthesized from adenosine 5-prime triphosphate (ATP) and inorganic sulfate by 2 isoforms, PAPSS1 and PAPSS2 (MIM 603005).[supplied by OMIM, Mar 2008] (NCBI Entrez Gene Database, 9061)
Link: http://www.broadinstitute.org/gsea/msigdb/cards/MORF_PAPSS1

Genes (101):
- PTPRA (protein tyrosine phosphatase receptor type A)
- GNB1 (G protein subunit beta 1)
- GTF2A2 (general transcription factor IIA subunit 2)
- XRCC5 (X-ray repair cross complementing 5)
- NONO (non-POU domain containing octamer binding)
- CANX (calnexin)
- AP3S1 (adaptor related protein complex 3 subunit sigma 1)
- RNF44 (ring finger protein 44)
- FBXW11 (F-box and WD repeat domain containing 11)
- PPT1 (palmitoyl-protein thioesterase 1)
- DGKZ (diacylglycerol kinase zeta)
- ZBTB35 (zinc finger and BTB domain containing 35)
- PAPSS1 (3'-phosphoadenosine 5'-phosphosulfate synthase 1)
- METAP1 (methionyl aminopeptidase 1)
- EIF1AX (eukaryotic translation initiation factor 1A X-linked)
- GPN1 (GPN-loop GTPase 1)
- RNPEP (arginyl aminopeptidase)
- PUM2 (pumilio RNA binding family member 2)
- TNPO3 (transportin 3)
- SREBF2 (sterol regulatory element binding transcription factor 2)
- DYNLL1 (dynein light chain LC8-type 1)
- RPN1 (ribophorin I)
- TMED9 (transmembrane p24 trafficking protein 9)
- IDH3G (isocitrate dehydrogenase (NAD(+)) 3 non-catalytic subunit gamma)
- TOMM70 (translocase of outer mitochondrial membrane 70)
- BMI1 (BMI1 proto-oncogene, polycomb ring finger)
- STARD7 (StAR related lipid transfer domain containing 7)
- ANXA7 (annexin A7)
- VAMP3 (vesicle associated membrane protein 3)
- ZNF638 (zinc finger protein 638)
- DNAJC8 (DnaJ heat shock protein family (Hsp40) member C8)
- HDAC1 (histone deacetylase 1)
- LYPLA1 (lysophospholipase 1)
- CALM2 (calmodulin 2)
- SNRNP200 (small nuclear ribonucleoprotein U5 subunit 200)
- DDX39A (DExD-box helicase 39A)
- SEC63 (SEC63 protein translocation regulator)
- TAX1BP1 (Tax1 binding protein 1)
- HNRNPD (heterogeneous nuclear ribonucleoprotein D)
- DCTD (dCMP deaminase)
- G3BP2 (G3BP stress granule assembly factor 2)
- YWHAQ (tyrosine 3-monooxygenase/tryptophan 5-monooxygenase activation protein theta)
- TRAPPC3 (trafficking protein particle complex subunit 3)
- ESD (esterase D)
- LRPPRC (leucine rich pentatricopeptide repeat containing)
- GNB2 (G protein subunit beta 2)
- EFCAB14 (EF-hand calcium binding domain 14)
- VPS26A (VPS26 retromer complex component A)
- TIAL1 (TIA1 cytotoxic granule associated RNA binding protein like 1)
- EPRS1 (glutamyl-prolyl-tRNA synthetase 1)
- KRIT1 (KRIT1 ankyrin repeat containing)
- PABPN1 (poly(A) binding protein nuclear 1)
- RAB6A (RAB6A, member RAS oncogene family)
- RCHY1 (ring finger and CHY zinc finger domain containing 1)
- VDAC3 (voltage dependent anion channel 3)
- SRRM1 (serine and arginine repetitive matrix 1)
- RAD23A (RAD23 nucleotide excision repair protein A)
- MTDH (metadherin)
- HDAC2 (histone deacetylase 2)
- XPO7 (exportin 7)
- KHDRBS1 (KH RNA binding domain containing, signal transduction associated 1)
- PDHB (pyruvate dehydrogenase E1 subunit beta)
- ATXN10 (ataxin 10)
- EIF4EBP2 (eukaryotic translation initiation factor 4E binding protein 2)
- GNG5 (G protein subunit gamma 5)
- CS (citrate synthase)
- AFG3L2 (AFG3 like matrix AAA peptidase subunit 2)
- GPAA1 (glycosylphosphatidylinositol anchor attachment 1)
- VDAC2 (voltage dependent anion channel 2)
- XPO1 (exportin 1)
- CAPZA1 (capping actin protein of muscle Z-line subunit alpha 1)
- HADHB (hydroxyacyl-CoA dehydrogenase trifunctional multienzyme complex subunit beta)
- ARFGEF1 (ARF guanine nucleotide exchange factor 1)
- ACTR3 (actin related protein 3)
- SUMO2 (small ubiquitin like modifier 2)
- CAP1 (cyclase associated actin cytoskeleton regulatory protein 1)
- NDUFC1 (NADH:ubiquinone oxidoreductase subunit C1)
- CLSTN1 (calsyntenin 1)
- HADHA (hydroxyacyl-CoA dehydrogenase trifunctional multienzyme complex subunit alpha)
- AHCYL1 (adenosylhomocysteinase like 1)
- IFRD1 (interferon related developmental regulator 1)
- VGLL4 (vestigial like family member 4)
- TM9SF2 (transmembrane 9 superfamily member 2)
- SMARCC2 (SWI/SNF related BAF chromatin remodeling complex subunit C2)
- RTN4 (reticulon 4)
- NAP1L4 (nucleosome assembly protein 1 like 4)
- SERP1 (stress associated endoplasmic reticulum protein 1)
- CTDNEP1 (CTD nuclear envelope phosphatase 1)
- SMNDC1 (survival motor neuron domain containing 1)
- SH3BGRL (SH3 domain binding glutamate rich protein like)
- CAPZB (capping actin protein of muscle Z-line subunit beta)
- ANAPC5 (anaphase promoting complex subunit 5)
- ARF4 (ARF GTPase 4)
- SEC24C (SEC24 homolog C, COPII component)
- MDH1 (malate dehydrogenase 1)
- TCEA1 (transcription elongation factor A1)
- BRD8 (bromodomain containing 8)
- GAK (cyclin G associated kinase)
- GANAB (glucosidase II alpha subunit)
- FAM120A (family with sequence similarity 120 member A)
- ARPC5 (actin related protein 2/3 complex subunit 5)
